# aceclidine

Organism: Homo sapiens
Source: DrugCentral

Targets (5):
- CHRM5 (cholinergic receptor muscarinic 5): agonist; pEC50 5.1; gpcr
- CHRM3 (cholinergic receptor muscarinic 3): agonist; pEC50 5.1; gpcr
- CHRM4 (cholinergic receptor muscarinic 4): agonist; pEC50 4.8; gpcr
- CHRM1 (cholinergic receptor muscarinic 1): agonist; pEC50 5; gpcr
- CHRM2 (cholinergic receptor muscarinic 2): agonist; pEC50 5.7; gpcr
